Organism: Homo sapiens
Source: miEAA, NPInter mature

microRNAs (1):
- hsa-miR-106a-3p

microRNA set: AC011899.9
